microRNA set: negative regulation of mesenchymal cell apoptotic process involved in nephron morphogenesis (GO:0072040)
Species: Rattus norvegicus
Database: miEAA, GO Annotations indirect mature

microRNAs (1):
- rno-miR-30b-5p
